Curated Gene Ontology annotations of one organism
Evidence codes: ISS sequence or structural similarity

host cell cytoplasm (cellular component, GO:0030430)
- PA (Protein PA-X): located in, ISS

host cell nucleus (cellular component, GO:0042025)
- PA: located in, ISS

Organism: Influenza A virus (A/swine/Tennessee/26/1977(H1N1))
